microRNA set: GO0005086 arf guanyl nucleotide exchange factor activity
Species: Homo sapiens
Database: miEAA, miRWalk GO mature

microRNAs (38):
- hsa-let-7a-5p
- hsa-let-7b-5p
- hsa-let-7e-5p
- hsa-let-7f-5p
- hsa-miR-1-3p
- hsa-miR-10a-5p
- hsa-miR-10b-5p
- hsa-miR-124-3p
- hsa-miR-125a-3p
- hsa-miR-130b-5p
- hsa-miR-17-5p
- hsa-miR-18a-5p
- hsa-miR-191-5p
- hsa-miR-192-5p
- hsa-miR-193b-3p
- hsa-miR-19b-3p
- hsa-miR-20a-5p
- hsa-miR-20b-5p
- hsa-miR-21-5p
- hsa-miR-215-5p
- hsa-miR-26b-5p
- hsa-miR-320a-3p
- hsa-miR-324-3p
- hsa-miR-326
- hsa-miR-331-3p
- hsa-miR-335-5p
- hsa-miR-34a-5p
- hsa-miR-375-3p
- hsa-miR-378a-5p
- hsa-miR-455-3p
- hsa-miR-484
- hsa-miR-589-3p
- hsa-miR-7-5p
- hsa-miR-760
- hsa-miR-766-3p
- hsa-miR-877-3p
- hsa-miR-92a-1-5p
- hsa-miR-92a-3p
